Organism: Homo sapiens
Source: ChEA3 tissue library, skin
Content: genes co-expressed with the factor in samples of this tissue

Co-expressed genes (300):
SCAND2P, ZNF587, ZNF8, MDM4, RP11-252A24.2, RP11-124L9.2, COA1, PCDHA4, POLR2J3, NIBAN3, STAG3L3, GALR1, ZNF562, SLC35E3, HELB, HERC2P9, PPIP5K2, PCDHA10, C12orf76, PCDHA9, HINFP, CCDC125, ZNF506, NAIP, ZNF788P,
CTD-2554C21.2, ZNF844, OPHN1, AC008072.1, HEMK1, HERC2P8, ZNF891, ZNF445, RPL32P3, HERC2P5, PARP15, KCNB1, SSTR2, MORC4, OPRD1, STAG3L2, ALG11, SMAD2, FAM241A, MCF2L2, PEX26, TRIM52, MAPKAPK5, AP4S1, L2HGDH,
SLC60A2, ZNF101, CHST12, RP11-286N22.8, ZNF26, FTO, RP11-307A17.2, GADL1, SCART1, FAM227A, MED28, A1BG, SREK1, OLA1P3, ZNF169, ACBD7, RP11-9J18.1, ACOT11, POLR2J2, MPV17L, LRCH3, CDKL5, EYS, ZNF780B, WTIP,
CCDC144BP, KLRD1, ART3, SHISA9, GOSR1, ZNF519, SPDYE16, ZNF670-ZNF695, UNC80, ZNF207, POLR1HASP, KYNU, SLC2A5, ORC4, ASB3, MBD5, EML6, CHST6, NOPCHAP1, NKTR, SFXN2, TOGARAM2, STAG3L5P, ERVW-1, ZBTB8B,
DCAF16, SLC27A5, LUC7L, DMAC2L, RBM39, RGPD5, SLC24A2, ZNF382, WDPCP, EP400P1, C4BPB, ELMO1, FAR2P1, RP11-848G14.5, ACTR3B, SUCLG2P4, FGF13, UGGT2, ORAI2, ZNF141, RAB26, RBM28, CTCFL, TIGD1, NRDE2,
GYG2P1, SERPINA10, ZNF793, CLN5, AP000769.1, AGO3, GOLGA2P11, XKR9, CA5A, USP8, TMEM120B, CCDC90B, MPLKIP, DPY19L3, CYB5R4, CCDC57, CCDC30, CACNG8, CYP3A5, RNF125, PTGR2, CLK3, SPATA31C1, SFT2D2, RP11-153M7.3,
ZNF766, SLC25A45, RPAIN, KMT2C, GLIPR1L2, SHROOM4, C2CD3, RPS6KA5, C15orf40, ZNF383, ZNF621, KIAA1328, METTL21A, RP3-449O17.1, GRIK2, MSH5, RDH16, RSRP1, RILPL1, MTO1, AP3B2, APOL4, CNKSR3, ZNG1A, OGT,
C5AR2, TCAF2, AL023806.1, POTEH, NSUN5P1, TRPM3, CAPS, CRYBB2P1, NPFFR1, KLB, ZNF417, AP000347.2, CYSLTR1, ZNF774, TMEM192, ZNF154, ZNF789, ZNF713, RPP14, GATAD1, HNRNPA1P54, VMP1, PCDHA5, ZNF674, SAG,
TYW5, RPAP2, METTL2B, ZBTB25, ARHGAP11B, HLA-L, BIRC6, TSLIG3C, RYR2, ZNF431, SLITRK5, F2RL3, ZNF557, ZNF471, FRRS1L, VPS13B, WASH5P, HYPK, FCAR, AGMO, HCAR1, SPN, CFLAR, LINC02210, KIR3DX1,
BMS1P1, TNRC6A, PIK3C3, PDE6A, INTS6, NPAP1, ARID1B, PARGP1, AACSP1, RNF115, AP005901.1, SPATA6L, PXYLP1, FAM47E, KMT2A, SSBP2, NF1, CCDC142, POU5F2, FNBP4, GPATCH2L, C2orf81, ZNF493, CRACR2A, RPL32P14,
SLC14A2, TEX9, MYSM1, PCSK7, YAF2, LRRC57, ATP6V0A2, RP11-275A14.1, CFAP92, POTEI, INPP5B, SRGAP2, ST3GAL2, C12orf60, WDR73, RP11-111M22.2, RPL3P6, UBAP1L, IYD, ACP6, ORC6, INO80C, AC000374.1, KIAA2012, CEP43,
SMG1P7, CHD2, ODF2L, RP13-492C18.2, OR8G2P, ZNF791, RP11-1264N5.1, ZNF549, SCAF11, RILPL2, POTEE, CCDC144NL, TTC34, CDH8, BAGE2, CH17-472G23.2, RP11-299H22.3, COL28A1, FBXO22, HLA-DQA1, ZNF594, ANKRD20A3P, RRN3P1, DPY19L2P2, CTD-2311M21.2

Transcription factor: ZNF814 (zinc finger protein 814)
